Gene list: DG(18:3n3/0:0/18:4n3)
Species: Homo sapiens
Database: Harmonizome dataset HMDB Metabolites of Enzymes
Link: http://www.hmdb.ca/metabolites/HMDB56367
Set type: metabolite
Association: protein-metabolite associations by manual literature curation
Measurement: association by literature curation

Genes (108):
AGK, AKAP13, ARAF, ARHGAP29, ARHGAP45, ARHGEF2, ARHGEF28, AWAT1, AWAT2, BRAF, CDC42BPA, CDC42BPB, CDC42BPG, CDIPT, CDS1, CDS2, CEL, CHPT1, CIT, DAGLA, DAGLB, DEF8, DGAT1, DGAT2, DGAT2L6,
DGKA, DGKB, DGKD, DGKE, DGKG, DGKH, DGKI, DGKK, DGKQ, GAL3ST1, GMIP, KSR1, KSR2, LIPC, LIPE, LIPF, LIPG, LPL, MOGAT1, MOGAT2, MOGAT3, MYO9B, PCYT1A, PGS1, PITPNM1,
PLCB1, PLCB2, PLCB3, PLCB4, PLCD1, PLCD3, PLCD4, PLCE1, PLCG1, PLCG2, PLCH1, PLCH2, PLCZ1, PLEKHM1, PLEKHM3, PLPP1, PLPP2, PLPP3, PNLIP, PNLIPRP1, PNLIPRP2, PNLIPRP3, PNPLA2, PNPLA3, PNPLA4,
PRKCA, PRKCB, PRKCD, PRKCE, PRKCG, PRKCH, PRKCI, PRKCQ, PRKCZ, PRKD1, PRKD2, PRKD3, RAF1, RAPGEF2, RASGRP1, RASGRP2, RASGRP4, RASSF1, ROCK1, ROCK2, SGMS1, SGMS2, SLC27A1, STAC3, TNS2,
TRPC3, TRPC6, TRPC7, UNC13A, UNC13B, UNC13C, VAV2, VAV3
